Organism: Homo sapiens
Source: Harmonizome dataset Pathway Commons Protein-Protein Interactions
Set type: interacting protein
Association: protein-protein associations from low-throughput or high-throughput protein-protein interaction data
Measurement: association by data aggregation

Genes (8):
UBC, APP, NAA16, MYC, HNF4A, RPL27A, MYBBP1A, TXNL1

Gene list: MINA
MYC induced nuclear antigen. MINA is a c-Myc (MYC; MIM 190080) target gene that may play a role in cell proliferation or regulation of cell growth. (Tsuneoka et al., 2002 [PubMed 12091391]; Zhang et al., 2005 [PubMed 15897898]).[supplied by OMIM, May 2008] (NCBI Entrez Gene Database, 84864)
Link: http://www.ncbi.nlm.nih.gov/gene/84864
